Transcription factor: ZBTB42 (zinc finger and BTB domain containing 42)
Species: Homo sapiens
Database: ChEA3 tissue library, osteoblast
Content: genes co-expressed with the factor in samples of this tissue

Co-expressed genes (300):
DOLPP1, ZBTB9, PSME3, GRWD1, PTDSS1, ACTR5, TMEM201, CTU2, PRPF4, HPDL, GTF3C2, ETV2, AAR2, DCPS, PTPA, TUBB, ZC3HC1, PAQR4, LARS2, MARS2, TMEM109, DUS2, MCM6, TMEM177, UBIAD1,
GEMIN5, EEF2KMT, ACTR1A, BOP1, CPNE2, MED22, BYSL, PDSS1, AIMP2, CD2BP2, PPP1R8, VARS1, ALKBH2, TOMM40L, CCDC86, VPS4A, ARMC6, WDR4, FARSB, PDCD2L, C1orf74, GPKOW, LRRC20, APEX2, RAB35,
SF3B4, PATZ1, ARSI, KDM8, TUBA1C, URB2, PRXL2B, CSK, ACTG1, RRP9, TATDN2, SLC35A4, IMP4, SUV39H1, DDX31, GPRIN1, IFRD2, CHMP6, CSTF2, EIF2B3, DHX37, DCLRE1B, PINX1, CCT5, CS,
PRPF19, POLR1E, ELAVL1, GCDH, PUF60, MCM5, RALY, VPS37B, HNRNPAB, NFYC, SAE1, YJU2, DDX56, MCMBP, MAPRE1, TOE1, RP11-15H20.8, EPHB2, SMYD5, TAGLN2, CIAPIN1, ABCF2, SF3A1, KANSL2, POLDIP3,
ATIC, APEX1, GEMIN4, KTI12, INTS14, NUP188, NOC4L, PALD1, KLHL25, DDX28, SMARCB1, NOLC1, RPUSD2, DPH2, TTLL12, UBQLN4, EFNB3, FASTKD4, POLDIP2, SNX12, NOC2L, DHX9, MECR, CHTOP, NOP2,
EFTUD2, MTHFD1, ATAD3A, INTS7, CNOT9, NCOA5, POLR1B, CCDC22, NONO, L3MBTL2, HARS1, SZRD1, LRRC59, KARS1, DNAJC11, MCM3, CFL1, NR2C2AP, IMMT, TMEM132D, AP2M1, CHMP1A, NRL, NUP93, NOL11,
ATXN10, MAPK8IP1, CCT3, SNX17, MACROH2A2, ORC1, SLC25A15, EIF4A3, ARPC4, HGH1, FARSA, XPO5, TTI1, ABCE1, SNRPA, CAD, TIMM22, CLP1, WBP11, CCDC71, ELAC2, ACD, JPT2, PSMD11, ZNF670,
NXT1, ZNF887P, CDC25A, FANCE, METTL1, PFAS, NAF1, SNRNP40, AP1B1, CHST10, EIF5A, CCDC134, GTF2H4, SENP3, MED27, DHX15, RHOC, NRM, DKC1, MCRS1, DPP3, FXR2, SF3B2, DLST, NDUFS2,
SLC27A4, PGAM5, PRMT5, HASPIN, WDR46, NOL6, VCP, NIP7, TUBA1A, VPS72, SLC19A1, WDR76, NSFL1C, EIF4A1, MTFR2, CDCA7, FH, MPDU1, FBXO4, MICALL1, NCAPD3, CORO1A, UBR7, TUBA1B, UTP4,
RPA1, CDC6, KDM4D, PGBD1, PYCR3, PTBP1, RAB34, ARHGDIA, ODC1, BRME1, PES1, TWF2, MCM10, URM1, INTS9, EHD1, NUFIP1, ILF2, TUBB6, CFAP144P2, POP1, ISOC1, ZSCAN12P1, MCM2, HSPBP1,
IKBKE, ZNF689, PPP2R5D, CCNE2, NUP62, DAXX, CENPO, PRMT1, ERAL1, ILK, USP5, INTS5, NUP85, RAB5C, PPP5C, ASH2L, TRAP1, CDC23, DARS2, THOP1, MRTO4, ATP5F1B, ZNF35, ITPRIPL1, TUBG1,
AKT1, PPP1CA, SNX11, ADISSP, SLC5A6, PA2G4, WDR1, KLHL23, POLE3, TBL3, AMPH, EXO5, CDCA4, MLH1, DTL, CEP72, CHTF8, STIP1, NUBP1, DDX10, ARF1, RP11-343C2.11, POLD1, RHOG, CAPN1
